Organism: Homo sapiens
Source: MSigDB 2026.2.Hs, GO biological process

Members (74):
SIT1, PSMB10, LGALS2, GPR183, TNFSF13B, XKR8, NCKAP1L, FOXP3, RIPK3, PSMB8, TNFAIP3, PDE4B, MIF, PACS1, CD74, GPR15LG, PSMA1, IL2RG, TNFSF13, GAPT, ANXA1, PSMB1, MEF2C, BCL10, JAK3,
SLC15A4, PMAIP1, PSMA2, PSMB9, FOXN1, PSMA4, FADD, MTHFD1, TNFSF14, PSMB3, TRAF3IP2, PSMA6, PIK3CD, AKT1, SH2B3, PSMA7, PIK3CB, PSMB4, LTB, LGALS9, WDR37, PPP2R1A, BTK, SIVA1, FCAR,
ADAM17, HMGB1, LYN, HCAR2, FLT3, TNFRSF13B, LTBR, DOCK11, PSMA5, IL7, PSMA3, LTA, TSC22D3, PPP2CA, CAMLG, ZC3H8, FAS, AIM2, IL7R, PSMB2, MPL, PSMB11, IL6, DOCK10

Gene list: GOBP_LEUKOCYTE_HOMEOSTASIS
leukocyte homeostasis
Exact source: GO:0001776
